Drugs and their targets in the Therapeutic Target Database (DSigDB)
Organism: Homo sapiens

UNII-M4PN46N313: agonist of CHRM1
clidinium: antagonist of CHRM1; drug s of CHRM1
AC1L9B14: antagonist of CHRM1; drug s of CHRM1
Xanomeline tartrate: agonist of CHRM1; drug s of CHRM1
CHEMBL220095: inhibitor of CHRM1
AC1O5RRZ: agonist of CHRM1; drug s of CHRM1
dicyclomine: antagonist of CHRM1; drug s of CHRM1
77-LH-28-1: agonist of CHRM1
CHEMBL198982: inhibitor of CHRM1
ethopropazine: antagonist of CHRM1; drug s of CHRM1
Sabcomeline: inhibitor of CHRM1
SureCN524583: multitarget of CHRM1, ADRB2; agonist of CHRM1, ADRB2; drug s of CHRM1, ADRB2
Caramiphen: inhibitor of CHRM1, CHRM2
CHEMBL176400: inhibitor of CHRM1, CHRM2
Himbacine: inhibitor of CHRM1, CHRM2
CHEMBL558034: inhibitor of CHRM1, CHRM2, CHRM3
TIOTROPIUM BROMIDE: inhibitor of CHRM1, CHRM2, CHRM3
Revatropate: antagonist of CHRM1, CHRM3; multitarget of CHRM1, CHRM3; drug s of CHRM1, CHRM3
R-dimethindene: inhibitor of CHRM1, HRH1, KCNH2
Aminobenztropine: inhibitor of CHRM1, SLC6A3
Methylscopolamine: antagonist of CHRM2; drug s of CHRM2
GALLAMINE TRIETHIODIDE: antagonist of CHRM2; drug s of CHRM2
Otenzepad: activator of GCK; antagonist of CHRM2
scopolamine: activator of RELA; antagonist of CHRM2; drug s of CHRM2
CHEMBL12098: inhibitor of CHRM2
Methoctramine: inhibitor of CHRM2, ADORA3
AGN-PC-0BEOSK: agonist of CHRM2, CHRM4
CMI-936: agonist of CHRM2, CHRM4
methacholine: inhibitor of CHRM2, CHRM4
nocardimicin C: inhibitor of CHRM3
tolterodine: antagonist of CHRM3; drug s of CHRM3
7-{[hydroxy(dithiophen-2-yl)acetyl]oxy}-9,9-dimethyl-3-oxa-9-azoniatricyclo[3.3.1.02,4]nonane bromide: antagonist of CHRM3; drug s of CHRM3
4-DAMP: antagonist of CHRM3
DIPHEMANIL METHYLSULFATE: antagonist of CHRM3; drug s of CHRM3
Aclidinium bromide: modulator of GRM1; drug s of GRM1, CHRM3; antagonist of CHRM3
Zamifenacin: antagonist of CHRM3
Darifenacin: antagonist of CHRM3; drug s of CHRM3
oxybutynin: antagonist of CHRM3; drug s of CHRM3
Cevimeline hydrochloride hemihydrate: agonist of CHRM3; drug s of CHRM3
Noccardimicin E: inhibitor of CHRM3
